Organism: Sus scrofa
Source: Gene Ontology annotations
Aspect: molecular function
Evidence codes: IBA biological aspect of ancestor

Genes annotated directly (1):
- MUTYH (mutY DNA glycosylase): enables, IBA

GO term: 8-oxo-7,8-dihydroguanine DNA N-glycosylase activity
Catalysis of the removal of 8-oxo-7,8-dihydroguanine bases by cleaving the N-C1' glycosidic bond between the oxidized purine and the deoxyribose sugar.
Identifier: GO:0034039
Synonyms: 8-oxoG DNA N-glycosylase activity
Parent terms: is a oxidized purine nucleobase lesion DNA N-glycosylase activity
